# histone deacetylase complex

Organism: Xenopus laevis
Source: Gene Ontology annotations
Aspect: cellular component
Evidence codes: IEA electronic annotation; ISS sequence or structural similarity

A protein complex that possesses histone deacetylase activity.

Genes annotated directly (2):
- sap30l.S (SAP30-like S homeolog): part of, ISS
- sap30l.L (SAP30-like L homeolog): part of, ISS

Genes annotated directly: part of, IEA (5):
- mbd2.L (methyl-CpG binding domain protein 2 L homeolog)
- mbd3.S (methyl-CpG binding domain protein 3 S homeolog)
- kdm3b.S (lysine (K)-specific demethylase 3B S homeolog)
- kdm3b.L (lysine (K)-specific demethylase 3B L homeolog)
- mbd2.S (methyl-CpG binding domain protein 2 S homeolog)

Further genes annotated to more specific terms (5):
anp32e.L, ing3.L, rbbp7.L, ruvbl1.S, ruvbl2.L

Identifier: GO:0000118
Synonyms: HDAC complex
Parent terms: is a nuclear protein-containing complex; is a catalytic complex; part of nucleoplasm
Child terms with annotated genes: Swr1 complex (4); NuRD complex (1)
